# ERN1 (endoplasmic reticulum to nucleus signaling 1)

Organism: Homo sapiens
Source: KEA3, prePPI library
Content: binding partners predicted by PrePPI

Interacting proteins (617):
ABI1, ABL1, ABL2, ACAP1, ACAP2, ACVR1, ACVR1B, ACVR2B, ADRB2, AGAP1, AGFG2, AGO2, AKAP17A, AKT1, AKT2, ALB, ALK, AMFR, APC, APOA4, APP, ARAF, ARFGAP2, ARFGAP3, ARHGAP27,
ARHGAP4, ARHGAP6, ARHGEF2, ARHGEF38, ARRB2, ATF4, ATF6, ATG10, ATM, ATP2A1, ATP2A2, ATXN1, AURKA, B2M, BAG3, BAK1, BARD1, BAX, BCAR1, BCL2L11, BCL3, BCL6, BMPR1B, BMX, BRAF,
BRCA1, BRSK1, BRSK2, BTK, BTRC, BUB1, CABLES2, CAD, CALR, CAMK2A, CAMK2B, CAMKK1, CAMKK2, CAMP, CASP3, CASP8, CASP9, CCDC47, CCNA1, CCNA2, CCNB1, CCNC, CCND1, CCND2, CCND3,
CCNE1, CCNF, CCNG1, CCNG2, CCNT1, CCNY, CD14, CD4, CD8A, CD8B, CDC16, CDC42BPA, CDC42BPB, CDC42BPG, CDC5L, CDK1, CDK11A, CDK11B, CDK12, CDK13, CDK19, CDK2, CDK3, CDK4, CDK5,
CDK5R1, CDK5R2, CDK6, CDK7, CDK8, CDK9, CDKL1, CDKL5, CDKN1A, CDKN1B, CDKN2A, CDKN2D, CEBPB, CELF4, CELF6, CERT1, CFLAR, CHEK1, CHUK, CLK1, CLK3, CLK4, COPS5, CREB3L1, CREB3L2,
CREB3L3, CREBBP, CRKL, CSK, CSNK1A1, CSNK1D, CSNK1E, CSNK1G1, CSNK1G2, CSNK2A1, CSNK2A2, CSNK2A3, CSTF2T, CTNNB1, CUL1, CUL2, CUL3, CUL4A, CXCL8, DAPK1, DAPK2, DAPK3, DCLK2, DDIT3, DDR2,
DDX5, DERL1, DERL2, DERL3, DGKZ, DHX8, DHX9, DICER1, DLG1, DMPK, DNAJA1, DNAJB1, DNAJB4, DNAJC3, DOCK7, DPF2, DRD2, DYRK1A, DYRK2, DYRK3, EDEM1, EDEM2, EGFR, EIF2AK1, EIF2AK2,
EIF2AK3, EIF2AK4, ELAVL1, ENG, EP300, EPHA1, EPHA4, EPHA8, ERBB2, ERBB3, ERBB4, ERN1, ERN2, ERO1A, ERP44, ERRFI1, ESR1, F12, FASLG, FBXL21P, FBXO11, FBXO6, FBXW7, FEM1B, FER,
FGD2, FGFR2, FGR, FICD, FLT3, FOS, FOXK1, FOXO1, FRS2, FYN, GADD45A, GAS2L1, GAS2L2, GAS7, GIPR, GIT1, GNA13, GNAO1, GRB10, GRB2, GRK1, GRK2, GRK5, GSK3A, GSK3B,
GUCY2F, H2AX, HCK, HDAC1, HDAC2, HDAC6, HEPACAM, HERC2, HERPUD1, HERPUD2, HEXIM1, HGS, HIPK1, HIPK2, HIPK3, HMGB1, HMGB2, HNF1B, HNF4A, HNRNPA2B1, HNRNPH1, HNRNPM, HRAS, HSP90AA1, HSP90AB1,
HSP90B1, HSPA1L, HSPA2, HSPA4, HSPA4L, HSPA5, HSPA6, HSPA8, HSPB1, HSPB7, HSPD1, HSPH1, IFNG, IGF1R, IGKV2D-40, IKBKB, IKBKE, ILK, INPPL1, INSIG1, INSIG2, INSR, INSRR, IRAK1, IRAK2,
IRAK3, IRS2, ITGA1, ITGA2, ITK, JAK1, JAK2, JAK3, JMY, JUN, KALRN, KAT2B, KAT5, KIT, KSR1, L3MBTL1, LATS1, LATS2, LBP, LCK, LIMK1, LMNA, LMTK1, LMTK2, LMTK3,
LRRK2, LTC4S, LYN, MACF1, MAD2L2, MADD, MAK, MAP2K1, MAP2K2, MAP2K3, MAP2K6, MAP2K7, MAP3K1, MAP3K10, MAP3K11, MAP3K12, MAP3K13, MAP3K14, MAP3K2, MAP3K20, MAP3K21, MAP3K3, MAP3K4, MAP3K5, MAP3K6,
MAP3K7, MAP3K8, MAP3K9, MAP4K1, MAP4K3, MAP4K5, MAPK1, MAPK11, MAPK12, MAPK13, MAPK14, MAPK15, MAPK3, MAPK6, MAPK7, MAPK8, MAPK8IP3, MAPK9, MAPKAPK2, MAPKAPK5, MAPRE1, MARK2, MARK4, MAST1, MAST2,
MAST3, MATK, MDM2, MEX3B, MINK1, MKNK1, MKNK2, MMS19, MOV10L1, MRE11, MSH6, MSN, MSX1, MTMR3, MTOR, MXRA8, MYC, MYLK2, MYO3A, NBN, NCK2, NCSTN, NEIL1, NEK11, NEK2,
NEK6, NFE2L2, NFKBIA, NIBAN1, NLK, NLRP12, NOBOX, NOS3, NOTCH1, NOTCH2, NPM1, NR3C1, NR4A1, NTRK3, OBSCN, OS9, OTUB1, P2RY4, PAK1, PAK2, PAK4, PAN2, PARP1, PDGFRA, PDGFRB,
PDPK1, PES1, PHKG1, PHKG2, PHLDA3, PIK3R1, PIK3R3, PIK3R4, PILRB, PIM1, PIM3, PKD1, PKIA, PKIB, PKIG, PKMYT1, PKN1, PLK1, PLK3, PML, POLR2A, PPP1R15A, PPP1R15B, PPP1R16A, PPP1R2,
PPP2CA, PPP2R5C, PRDX2, PRKAA1, PRKAA2, PRKACA, PRKACB, PRKACG, PRKAR1B, PRKAR2A, PRKAR2B, PRKCA, PRKCB, PRKCD, PRKCE, PRKCG, PRKCI, PRKCQ, PRKCZ, PRKD1, PRKD3, PRKG2, PRP4K, PRPF4, PRPF40A,
PRPF6, PSEN1, PSKH1, PSMD1, PSMD10, PSMD4, PTEN, PTK2, PTK2B, PTPN11, PTPN2, PTPN23, PTPN3, PTPRA, PTPRE, PTPRF, PXK, PXN, RAB27A, RAC1, RAD23B, RAD50, RAF1, RALGAPA2, RARA,
RASGRF1, RASSF1, RB1, RBBP4, RBFOX1, RBM39, RELA, RET, RHOA, RHOB, RIPK1, RIPK2, RNASEL, RNF13, RNF5, RNPS1, ROCK1, ROCK2, RPS6KA1, RPS6KA2, RPS6KA3, RPS6KA4, RPS6KB1, RPS6KB2, RXRA,
SART1, SCAMP5, SCAP, SEL1L, SELENOS, SESN2, SF3A1, SF3B1, SF3B2, SFN, SFPQ, SGK1, SH2B2, SHC1, SIGIRR, SIK1, SIK2, SIRT1, SMAD3, SMARCA4, SMC3, SMG5, SNCA, SNRK, SNRNP70,
SNW1, SOCS1, SOCS3, SOX2, SOX7, SPEG, SQSTM1, SRC, SREBF2, SRPK1, SRPK2, SRRM2, STAT1, STAT3, STAT5A, STAT5B, STK11, STK17A, STK17B, STK25, STK3, STK38, STK4, STK40, STUB1,
SYK, SYVN1, TAB2, TAF1, TAOK1, TAOK2, TAOK3, TBCK, TERF1, TGFBR1, TGFBR2, TICAM1, TLR1, TLR2, TLR4, TLR6, TNFRSF1A, TNIK, TNK1, TNK2, TP53, TP73, TPM1, TRA2A, TRAF2,
TRAF3, TRAF6, TRIB1, TRIB3, TRIM28, TRPM7, TSC2, TSSK1B, TSSK3, TUT4, U2AF1, UBC, UBD, UBR2, UBXN4, UCHL1, UHMK1, ULK1, ULK2, ULK3, UPF2, USP14, USP39, VAPB, VAV1,
VAV2, VAV3, VCP, VRK1, VRK2, VRK3, WFS1, YES1, YOD1, YWHAB, YWHAE, YWHAG, YWHAH, YWHAQ, YWHAZ, ZAP70, ZCCHC8
